STIM1 (Homo sapiens): relations recorded in MSigDB transcription factor motif sets

STIM1 has its expression controlled by AR; ATF4; ELF1; ELK1; ESRRA; ETS2; MYOD1; MYOG; NF1; NR3C1; REPIN1; SP1; TFAP4; UBP1; VDR; ZBTB14; ZNF384.